# Spib (Spi-B transcription factor (Spi-1/PU.1 related))

Organism: Mus musculus
Source: TFLink, small- and large-scale evidence

Targets (261):
Cybc1, Cnp, A530064D06Rik, Nckap1l, Gm20715, H2-DMb2, Tlr9, Nek6, Slc16a6, Tmsb4x, Ncf1, Gsto2, Icam1, Nop58, Itgav, Dusp5, Pfpl, Tomm5, Dpep2, Trmt112, Zkscan17, Niban3, Dido1, Gm10384, Picalm,
Dglucy, Pik3cg, Tsen54, Tlr4, Cyp46a1, Gm14548, Ncf4, Arhgap22, Meis3, Bin2, Cdc123, Phf12, Trim25, Dennd4b, H2-K1, Xpnpep1, Laptm5, Slc15a3, Lmo2, Slfn8, Mgat1, Tank, Glra1, Prr14l, Dynlt4,
Lilra6, Plxnc1, Caskin2, Arpp19, H3c2, Samd9l, Tbc1d1, Nuggc, Ndufb9, Rbm43, Ehd1, Nfkb1, S100a4, Blnk, A630001G21Rik, Bcl2a1d, Tatdn1, Igl, Wdfy4, Wdr75, Gm5447, H2-Q4, Btc, Tagap, Togaram2,
Tia1, Zbtb20, Cog8, Cd300lf, Zfp809, Hgh1, Arhgdib, Arap1, Eri1, Traf3ip3, Tas2r138, Gpr18, Plekhm3, Mfsd12, Gm10715, Lyl1, Oard1, Tnni2, Scrt1, Cd37, Grn, Tmem229b, Mef2c, Pkn3, Cntnap5c,
Akain1, Slk, Fam110a, Vamp1, Gfi1b, Napsa, Birc3, Neurod4, Vav1, Sp140l2, Phf14, Kif3b, Cd53, Lrp11, Orai3, Kif5c, Anapc15, Slc39a13, Zfp667, Mfsd11, Pira13, Elmo1, Pdlim2, Elp5, Gm10521,
Patz1, H2bc7, Alg9, Rinl, Atic, Ehf, Nsmaf, Tnfrsf13b, Gpd2, Ccdc86, Pgghg, Cfp, Tacc1, Arl10, Glipr1, Treml6, Exoc5, Scimp, P2ry10, Cntn2, Relt, Vgll4, Tuba4a, Ptpn18, Tlr6,
Ikbkb, Limd2, Alox5ap, Slc14a1, Isg20, Prkcd, Rwdd1, Ccdc12, Usf1, Slc23a2, Rasa3, Rps8, Polm, Dapp1, Gm10160, Ssbp1, Sec14l1, Nlrc4, Rfk, Rgs14, H3c1, Irf2, Epn1, Ly86, Pnrc2,
Rgl2, Unc50, Rassf1, Nup54, Hid1, Prdx5, Ebi3, Snx30, Fbp2, Aldh3a2, Dock2, Tada3, Gpatch2l, Gpr68, Tnfaip3, Synj1, Gm21738, Bcl11a, Scrt2, Lsp1, Ccdc88b, Atp9b, Pld4, Tor1aip2, Rfx4,
Psmb8, Coa5, Padi2, Arpc4, Exoc2, Irf5, Nip7, Tor1aip1, Sh3tc1, Gid8, Ms4a1, Tbc1d10b, Bmf, Ercc6l, Srsf2, Lrrk1, Fam168a, Tcirg1, Samd4, Ctss, Tph2, H2-Q7, Nfkbid, Pold1, Irgm2,
Fcer2a, Myo1g, H2-Q6, Gusb, Alg13, Trim7, Vars2, Clec12a, Mppe1, Eif4enif1, Fgd2, Phgdh, Gm10719, Rgs19, Fcgr2b, Ccdc186, Tent5d, Chmp1b2, Serpinf1, Zeb2, Btk, Nsd2, Tnfsf9, Tmem116, Cdk9,
Ctps2, Ptpn22, Gprin1, Ccdc92b, Sh2b3, Esyt1, Nudt3, Ipo11, Col15a1, Slc60a1, Atp6v0b
